# DMRTC2 (DMRT like family C2)

Organism: Homo sapiens
Source: ChEA3 tissue library, endocrine glands
Content: genes co-expressed with the factor in samples of this tissue

Co-expressed genes (300):
KRT19P4, AC005077.5, AL138706.1, RP11-14N4.1, RP1-63P18.2, UBE2Q2P11, RP4-687K1.2, RP11-60C6.8, CEACAM16, RP11-674I16.2, PCNPP5, SPANXN2, RP11-544H14.1, MTCO3P35, RP11-11M20.2, MTND2P30, RPE65, AC073072.1, RNF152P1, RP11-214K3.5, RP11-34H11.6, DPPA5P1, CXADRP2, RP11-346J10.2, CDCA4P4,
RP11-529J17.1, RP11-1281K21.9, RP11-258C19.4, AC006946.12, CYCSP2, RPL23AP90, RP11-19N8.2, RP11-383J24.2, AC013286.1, TOMM20P1, RP11-447H19.4, AC090283.3, RP11-317B7.2, RP11-641C17.3, SUMO2P14, GS1-115G20.2, AGPS-DT, NTSR2, REG3G, SPATA12, NEUROG3, IFNA20P, RP11-436M15.1, RP5-875H3.2, H3P26,
RP11-115C21.4, FOXE3, PSAT1P2, RPL21P54, RPL27P12, PPP1R11P2, AL132640.1, LY6D, RP11-1236K1.8, AC013470.8, RP11-1072C15.1, RP11-63A23.2, RP11-108A14.2, RP11-493G17.4, POM121L4P, ADRA2B, GTF2IP5, GCNT2P1, RP11-1084J3.3, RP11-386I14.2, RP11-864J10.2, RP5-1087E8.2, RP11-178C3.6, ASPRV1, ASS1P2,
RP5-1047A19.6, MTND5P33, AKR1C6P, KB-1517D11.2, RPS3P1, AC015922.5, RP11-17P16.2, RP11-575G13.3, RP11-136C24.1, FAM43B, RP11-434H6.2, CALR4P, ADH5P3, CACYBPP3, RP11-787D11.1, MZT1P1, RPSAP22, RP11-556O9.3, QRFPR, RP4-714D9.4, RPL23AP36, RP11-38O23.3, RP4-816N1.8, RP11-408I18.9, RPS12P20,
EPHX1, AC008074.5, LLNLF-18A12.1, RP3-412A9.12, MYO7A, NXPE2P1, RP11-454L9.2, COQ8A, TRIM6-TRIM34, PGR, ZNF444P1, RP11-3B12.4, RPSAP26, BNIP3P22, NUTM2F, TTLL11, GOLGA5P1, RP11-116K4.1, CYB561A3, MS4A6E, HTR2B, RP3-329A5.1, SHISA8, GTF3AP2, AC018755.16,
RP11-834C11.12, SCD5, RP11-57B24.1, BANF1P1, RP1-300I2.2, PRSS30P, AC011999.1, RP11-712L6.8, FSHB, RP11-433O3.1, C3, ALDH7A1P2, CTD-2302E22.5, AOX1, RPL23AP22, APOE, MINAR1, GOLGA6L10, HIGD1AP17, ATG12P2, RPL12P9, U82695.9, RP11-43P8.2, OR52V1P, CYCSP40,
NUTM2HP, RPRML, MFAP1P1, UBE2FP1, CELA1, RP11-744K17.8, PITX3, RP11-370I10.4, TPD52L1, RP11-310E22.6, BP-2171C21.5, FCF1P8, NIFKP2, PHGR1, RP5-850E9.3, SERPINE3, HTR6, VTN, C16orf78, YWHAQP6, ANKRD24, RPS29P20, RP11-12J10.3, SEBOX, GABRR3,
RP11-1166P10.6, EVX1, DDB1, PLXNB3, UBE2L4, DPRXP3, RANBP3L, GRM8, SFR1P1, ADAM3B, GUSBP4, SUGCT, RP11-346E8.1, AC004870.5, RP11-440D17.5, RP11-253I19.4, DNAI3, CCDC188, CHCHD4P3, USP35, BUB1B-PAK6, SLC45A1, AKR1B1, VN1R78P, AL590762.7,
RPL36AP48, RP11-84O12.3, RP11-21M7.2, CLCA2, PABPC1P7, RP11-263K4.1, SREBF1, MROH2B, RP11-375N9.2, FAM228A, RP11-389C8.1, AC121251.1, RPL23AP50, FMO1, VTI1BP2, ABCB1, NENFP2, EGLN1P1, MYRFL, SCGN, BRI3P1, SPMIP11, RP11-266L9.3, RP11-588L15.1, MCCD1P2,
OR4G2P, RP11-160C18.2, POM121L2, NXPH1, ALG1L7P, RP5-879K22.1, RAPGEF4, OPALIN, THAP12P8, RP1-153P14.3, RP11-34H11.3, PVALEF, IZUMO1R, RP11-313I2.10, TDRD15, DGAT2L7P, EPX, NECAP1P1, RP11-47A17.2, LRRC37A12P, RP11-629O4.1, RP11-10F11.2, EIF4BP4, OR52E1, CSTP2,
PPP1R3G, SPACA5B, TMEM82, MICC, CACNG5, CYP4F9P, CST9, RP11-419M24.1, CTD-2195M18.2, DEFB127, TRBV6-1, RP11-636N17.1, TBX3, SDR42E1P1, VN1R96P, AC083822.2, GPR101, RP11-116B19.2, LCE5A, PPIL1P1, FAM27E2, CYP17A1, CTC-447K7.1, FAM197Y9, MRPL40P1,
BIN1, RP11-747I9.1, EVX2, RP11-182E14.1, OR2A12, AF146191.8, SLC17A1, MSMB, RP1-305G21.1, RP11-140C5.3, USP17L23, RP11-791G16.5, HSPA8P14, VN1R51P, RP11-12L8.2, KCNQ1, TRIM50, WNT8A, TAF9P3, KIF18BP1, ACTL9, GAPDHP54, RP11-483E23.3, DNAI2, RBM22P3
